Organism: Homo sapiens
Source: Harmonizome dataset TargetScan Predicted Nonconserved microRNA Targets
Set type: microRNA
Association: target gene-microRNA associations predicted using nonconserved miRNA seed sequences
Measurement: association by computational motif search

Genes (583):
IPO7, MRPS17, MS4A4A, TMEM192, LPP, THAP12, RFC1, TSLIG1, SLC25A24, RBM7, HECTD2, NUGGC, MRPL45, ATXN7L1, CFAP69, RAD54B, CHAC2, MTCP1, HADHB, LRIG3, PABPC1, THBS1, QPCT, RLIM, MS4A6E,
ZNF781, IER3IP1, CMC1, RRAGD, GUSB, BMP3, ANKRD33B, ZFP42, COL21A1, UTP18, RBFOX1, COL25A1, ZNF701, MS4A6A, TMEM225, TSPAN12, BORCS7, RBM48, TRMT5, THAP2, ARPC1A, KIF21A, ABHD17B, AASS, TLL1,
ZNF334, NUP58, ADGRE3, MYBL1, CCDC181, ZNF124, HGD, UCHL5, NMNAT2, LSM4, CSN2, GNPAT, CEP43, LMNTD1, GTF2B, CEACAM8, RFX6, DBF4, MAP3K5, RNF146, RNF138, MYO5A, GPSM2, MCM4, SLITRK1,
AGBL3, UBR1, NR2E1, AHR, VEGFC, NUDT12, ZNF782, NAB1, GAD1, NKX2-2, PRKAA2, RAB3IP, PEX7, DTNA, ZNF564, RTKN2, TRPC6, NCAPG, RPS6KA5, EGFL6, DUSP14, PSG11, CAV3, PPP3R2, TRA2B,
MR1, ZSCAN20, CEP44, ARMC2, SEC23A, ZNF28, ELOA, FYB2, TMIGD1, BCL2A1, CENPP, GAGE1, SLC7A11, MRPL11, ZNF860, PECR, PSG5, KCND2, BMP2K, SIM1, RSRC1, GPR137C, AGBL1, FGF5, LAMA3,
DST, IYD, AQP11, ECT2, GLIPR1L1, HTRA3, SNX5, ZNF468, NRP1, ABHD13, PPM1B, GLRA3, ESCO1, PAFAH1B2, PSIP1, C5orf47, THOC3, MARCHF9, ABRAXAS1, PHACTR4, ITIH6, SLC36A3, PLEKHA1, ZNF92, ENY2,
HPS4, PXDNL, SLC6A15, PRKD1, PRSS16, CEP192, ZNF761, INHBC, KRTAP5-9, GLRX5, LRBA, PIGA, ANKRD44, USF3, SLBP, IQUB, ADAM10, PPP4R3B, MARCHF1, CDC27, SUN3, OTOR, GABRG2, NT5C1B, NPY5R,
PNPLA8, LRP11, IL22RA2, ZIC3, CPT1A, CCN2, GPM6A, CTSC, PSG2, ADGRG4, TSPYL1, JRK, ADGRG2, PLA2R1, PDGFRL, BMI1, KRT222, GPR107, ZNF776, UTY, C9orf85, CEP135, ODAM, GRM3, ZNF260,
ABCA12, ZNF765, MLLT11, ZBTB8A, BTN3A2, ZNF23, COMMD3-BMI1, SEMA3D, CD244, XKR4, NDUFB6, ZNF419, BHMT, GLT8D2, ANAPC7, CD69, DHRS12, FRG2C, LOC100505549, OLFM3, VWA8, COL1A2, AK9, ANKRD35, STXBP3,
GFRA2, TBC1D23, DIS3L, PRMT3, ARL15, ZNF10, LOC81691, FRK, USP15, ISL1, FANCL, WWP2, BNIP3L, IFNA2, RPAIN, FRG2, ZBTB44, AMTN, MFSD11, ATP6AP2, PDLIM5, GPR4, PLEKHA7, MEX3D, NIN,
ZRANB2, PTPRC, SP3, VPS50, EID2, NUDT13, HBS1L, CCDC69, PPP1R11, COPA, TPM1, TM4SF1, LMO7, TBC1D8B, FUCA2, TATDN3, NIPSNAP3B, CAPRIN1, PDZK1IP1, BTN3A1, DLD, KAT2B, SHOX2, CHST15, ETS2,
AIF1, TXNL4A, FKBP1A, CCDC77, WFDC13, MANEA, NUS1, RFFL, CDH23, KCTD9, ESYT3, MTSS2, HS6ST2, SOS1, COG6, SREK1, FASTKD3, ZNF770, ZNF577, CD163L1, WDFY1, TXLNGY, TPD52L3, REEP5, SLC35E2A,
FNDC11, NCBP1, C8orf34, SYT14, SRI, TLR10, RNLS, SNX31, SUPT20H, SLC2A10, MAGEB4, TFPI, CHMP7, AFDN, AHCTF1, HPS5, CLDN12, NIPSNAP3A, NBAS, NTS, ZNF3, ENTPD3, GIPC2, RPL31, RAB32,
ARL6IP6, CCL8, BDP1, ATP10D, STON1-GTF2A1L, TRPM6, ADAM8, SPTLC3, YWHAQ, GTF2A1L, KRT10, BUB3, ZNF140, INF2, PLEKHF2, EXOSC5, LDHAL6A, PTPN3, ENPP2, ZNF506, SLC46A1, EIF1AX, BMP2, SUMO3, CCT5,
ZNF697, RHOT1, ZNF497, INTS7, RNF2, FILIP1, IKZF3, MYEF2, CFAP58, CXCL16, AVPR1A, NUFIP1, SCIN, KRTAP13-2, COL24A1, ADAMTS19, ZWILCH, GNG2, MSX2, CDKN1B, CCDC174, ERO1B, PEX3, SRSF6, GPBP1,
ZNF268, NFE2L3, WDR33, TM7SF3, NBEAL1, CCNYL1, SLC44A1, KLF10, DARS2, MGAT4A, PCMTD1, HEXA, ZNF184, DPH6, USP48, PPM1A, AKT1, TTF2, EOGT, ARHGAP35, IP6K3, VPS37A, PALLD, FAM3A, PARP15,
UTS2B, PSTPIP2, MEAF6, OTP, TTC7B, CNOT8, PDZRN3, LSM3, CLDN23, RASA4, PCDHAC1, IDI1, TOR1AIP2, RAG2, TMEM38B, GBP3, ZNF146, RNF103, CADM2, ST6GAL2, TBCCD1, CCNL2, CDY1, BBS2, SOS2,
MYO5B, DPP4, LMOD3, SNX30, FPR2, KLRG1, SNAP29, ACSM2A, SCOC, DNAJB14, MOCS1, CDY1B, OGG1, DCUN1D1, CCDC152, ABHD16A, CCDC148, TNFRSF10B, ZBTB41, MRE11, ZNF737, GPCPD1, NETO2, RBM39, NCK1,
NR4A3, ZNF614, UPP2, NCKAP1L, TMEM14A, DRP2, VAPA, BMERB1, ZNF287, ADK, PURG, CNTNAP4, WIPF1, ZXDB, KIAA0586, PDHB, DLC1, UBR5, ATG14, RBL2, POFUT2, PGAM1, PALS1, HSPA8, CDC42,
DSTN, PRPSAP2, PPP1R3C, KL, TMEM170A, SYTL2, CNGA3, FAM13C, PCDH15, SPATA31D3, RNF14, NIPA1, GTF3C4, N4BP2, RAP1A, DMC1, PRKDC, TENT4A, ZNF202, BBS10, LSM10, PLAGL1, IL31, LIFR, FYB1,
FBXO33, SCN1A, PHC3, FIBIN, EFEMP1, CXCL6, BTBD7, SURF6, DIO1, MIA2, F2RL2, STX6, HYCC1, KCNE3, QTRT2, ZSCAN23, HIPK2, STK39, PARP1, KDSR, F2R, LEPR, UPF2, ABHD6, SPRTN,
TMEM41B, CDCA7, KBTBD7, ENPEP, DDHD2, TFAM, C6orf15, UIMC1, DMXL1, PIP4P2, GPR88, LYST, GLI3, ZNF253, THBD, MS4A7, PCSK6, FHIP2A, LRRC19, ANKRD34C, RAB23, NKAIN2, TRIM36, NCEH1, ICA1,
ZNF626, GPD1L, LAPTM4B, ZNF385B, TTLL2, SOCS2, IKBIP, KCNA5, SLC15A5, WARS1, ZNF630, ZNF516, PACSIN2, IBSP, TIGAR, NEK8, STAB2, PRKCB, NSUN6, RNF213, MAPK1, ZNF417, TMEM200A, SLC25A15, PLRG1,
OSBPL1A, VSX2, GPC6, ADGRF3, ALPK3, KCNK13, PPTC7, ZNF208

Gene set: hsa-miR-587
microRNA 587. microRNAs (miRNAs) are short (20-24 nt) non-coding RNAs that are involved in post-transcriptional regulation of gene expression in multicellular organisms by affecting both the stability and translation of mRNAs. miRNAs are transcribed by RNA polymerase II as part of capped and polyadenylated primary transcripts (pri-miRNAs) that can be either protein-coding or non-coding. The primary transcript is cleaved by the Drosha ribonuclease III enzyme to produce an approximately 70-nt stem-loop precursor miRNA (pre-miRNA), which is further cleaved by the cytoplasmic Dicer ribonuclease to generate the mature miRNA and antisense miRNA star (miRNA*) products. The mature miRNA is incorporated into a RNA-induced silencing complex (RISC), which recognizes target mRNAs through imperfect base pairing with the miRNA and most commonly results in translational inhibition or destabilization of the target mRNA. The RefSeq represents the predicted microRNA stem-loop. [provided by RefSeq, Sep 2009] (NCBI Entrez Gene Database, 693172)
Link: http://www.targetscan.org/cgi-bin/targetscan/vert_70/targetscan.cgi?mirg=hsa-miR-587
